Nfe2l1 (nuclear factor, erythroid derived 2,-like 1)
Mus musculus, TransmiR v3, ChIP-seq

Level 1: binding at a predicted promoter (8):
- mmu-mir-671
- mmu-mir-6916
- mmu-mir-5125
- mmu-mir-5131
- mmu-mir-34c
- mmu-mir-760
- mmu-mir-34b
- mmu-mir-101c

Level 2: binding at a promoter supported by high-throughput data (4):
mmu-let-7f-2, mmu-mir-22, mmu-mir-3113, mmu-mir-98
